Organism: Mus musculus
Source: MSigDB 2026.2.Mm, GO biological process

Members (7):
Blm Fancb Nipbl Rad21 Rad21l Rad51 Recql5

Set: GOBP_REPLICATION_BORN_DOUBLE_STRAND_BREAK_REPAIR_VIA_SISTER_CHROMATID_EXCHANGE
replication-born double-strand break repair via sister chromatid exchange
Exact source: GO:1990414
